Central cylinder
Homo sapiens, Enrichr library Jensen COMPARTMENTS

Set type: proteins located in a subcellular compartment
Resource: http://compartments.jensenlab.org/

Genes (35):
ODC1, H4C2, H4C5, H4C6, CEP290, ADO, H4C3, TBP, TCIRG1, H4C14, H4C15, TAF10, H4C12, ATP6V0A2, LSM4, H4C9, VDAC1, GLUL, CYTH3, H1-0, AZIN2, H4C13, ATP6V0A1, H4C16, H4C4,
MMD, MYOF, ASPN, SUCLG2, ATP6V0A4, H4C11, ATP11A, H4C8, H4C1, ESYT1
